calcium-dependent protein serine/threonine phosphatase activity (GO:0004723)
Mus musculus, miEAA, GO Annotations indirect mature

microRNAs (18):
- mmu-miR-291b-5p
- mmu-miR-140-5p
- mmu-miR-136-5p
- mmu-miR-30e-5p
- mmu-miR-291a-5p
- mmu-miR-295-3p
- mmu-miR-5125
- mmu-miR-150-5p
- mmu-miR-302b-3p
- mmu-miR-499-5p
- mmu-miR-5127
- mmu-miR-291a-3p
- mmu-miR-105
- mmu-miR-294-3p
- mmu-miR-302d-3p
- mmu-miR-302a-3p
- mmu-miR-340-5p
- mmu-miR-3110-5p
